Organism: Mus musculus
Source: Enrichr library MGI Mammalian Phenotype 2017
Set type: genes associated with a phenotype

Genes (29):
Kat14, Trps1, Sik3, Tfap2a, Vegfa, Fkbp8, Crebbp, Nfix, Lama2, Pax1, Lasp1, Fgfr3, Lbr, Slc39a14, Lmnb1, Egr3, Col1a2, Zic3, Phospho1, Map3k4, Acta1, Magel2, Dvl2, Enpp1, Spg7,
Col1a1, Gatm, Zmpste24, Flnb

Gene set: MP:0000161 scoliosis
